Spondylarthropathy
Homo sapiens, Enrichr library Rare Diseases AutoRIF Gene Lists

Set type: genes associated with a disease
Resource: https://amp.pharm.mssm.edu/geneshot/

Genes (103):
HP, CD68, TLE5, TGFB1, APC, ERAP1, TNFRSF11B, IL23R, BCR, CCR6, PTH, KIR3DL2, TNFAIP3, CD14, NFKBIA, CXCL10, ICAM1, ACR, TNIP1, ADA, RUNX2, IL1R2, CD69, MIP, PIP,
BID, REN, SRM, KIR3DL1, TRAF3IP2, NOD2, PDCD1, C2, CRP, IL23A, HLA-C, DKK1, BAD, PIGA, TNF, ITCH, IL1RN, CD28, POLE, DENND2B, MSC, CIC, JAK2, CD4, C3,
MICA, TG, SOST, IL17A, TNFRSF1A, C5, CD27, CD163, TLR2, IL1B, HLA-B, NSF, ACE, IL33, CD40, KIT, CD80, STAT3, FOXP3, C6, NNT, HLA-DRB1, IL10, PTGS2, RHO,
CCR4, IL17RA, IL6, MMP3, TST, CAD, ANTXR2, CD19, ARC, IL12B, IL17C, CTLA4, KIR3DS1, ANKH, LBP, MARCO, ERAP2, PTPN22, HLA-A, VEGFA, TNFSF11, CD86, GK, TLR4, MEFV,
APCS, C7, CCL2
